Residual embryonic cell, Esophagus
Homo sapiens, CellMarker 2.0

Papers: Molecular phenotyping reveals the identity of Barrett's esophagus and its malignant transition. Science (New York, N.Y.) 2021 (PMID 34385390)
Tissue: Esophagus
Condition: normal

Marker genes (2):
- KRT7 (keratin 7): experiment (PMID 34385390)
- MUC4 (mucin 4, cell surface associated): experiment (PMID 34385390)
